detection of fungus (GO:0016046)
Homo sapiens, miEAA, GO Annotations indirect mature

microRNAs (56):
- hsa-miR-383-3p
- hsa-miR-4694-3p
- hsa-miR-181b-2-3p
- hsa-miR-30b-3p
- hsa-miR-3689b-3p
- hsa-miR-3658
- hsa-miR-6809-3p
- hsa-miR-6883-5p
- hsa-miR-146a-5p
- hsa-miR-942-5p
- hsa-miR-4777-3p
- hsa-miR-377-5p
- hsa-miR-24-3p
- hsa-miR-30c-1-3p
- hsa-miR-146b-5p
- hsa-miR-7-5p
- hsa-miR-4279
- hsa-miR-6833-3p
- hsa-miR-6780a-5p
- hsa-miR-5693
- hsa-miR-7977
- hsa-miR-4746-3p
- hsa-miR-6785-5p
- hsa-miR-6779-5p
- hsa-miR-21-5p
- hsa-miR-3614-5p
- hsa-miR-335-5p
- hsa-miR-4728-5p
- hsa-miR-6788-5p
- hsa-miR-6077
- hsa-miR-4284
- hsa-miR-1468-3p
- hsa-miR-4698
- hsa-miR-887-5p
- hsa-miR-26b-5p
- hsa-miR-1-3p
- hsa-miR-1273h-5p
- hsa-miR-7106-5p
- hsa-miR-4537
- hsa-miR-630
- hsa-miR-526b-5p
- hsa-miR-3689c
- hsa-miR-4738-3p
- hsa-miR-6499-3p
- hsa-miR-4659b-3p
- hsa-miR-30c-2-3p
- hsa-let-7b-5p
- hsa-miR-3689a-3p
- hsa-let-7i-5p
- hsa-miR-149-3p
- hsa-miR-4768-5p
- hsa-miR-4742-3p
- hsa-miR-6799-5p
- hsa-miR-548g-3p
- hsa-miR-4659a-3p
- hsa-miR-6086
